Organism: Homo sapiens
Source: Harmonizome dataset HMDB Metabolites of Enzymes
Set type: metabolite
Association: protein-metabolite associations by manual literature curation
Measurement: association by literature curation

Genes (34):
- APOA1 (apolipoprotein A1)
- CETP (cholesteryl ester transfer protein)
- CES1 (carboxylesterase 1)
- DGAT1 (diacylglycerol O-acyltransferase 1)
- PNPLA4 (patatin like domain 4, phospholipase and triacylglycerol lipase)
- LIPE (lipase E, hormone sensitive type)
- MOGAT1 (monoacylglycerol O-acyltransferase 1)
- MTTP (microsomal triglyceride transfer protein)
- MOGAT3 (monoacylglycerol O-acyltransferase 3)
- P4HB (prolyl 4-hydroxylase subunit beta)
- CEL (carboxyl ester lipase)
- PNLIPRP2 (pancreatic lipase related protein 2 (gene/pseudogene))
- DGAT2 (diacylglycerol O-acyltransferase 2)
- APOA4 (apolipoprotein A4)
- PLB1 (phospholipase B1)
- SLC27A1 (solute carrier family 27 member 1)
- LIPC (lipase C, hepatic type)
- MOGAT2 (monoacylglycerol O-acyltransferase 2)
- PNPLA3 (patatin like domain 3, 1-acylglycerol-3-phosphate O-acyltransferase)
- LPL (lipoprotein lipase)
- APOA5 (apolipoprotein A5)
- APOC3 (apolipoprotein C3)
- LIPF (lipase F, gastric type)
- LIPA (lipase A, lysosomal acid type)
- APOE (apolipoprotein E)
- LIPG (lipase G, endothelial type)
- CPT1B (carnitine palmitoyltransferase 1B)
- PNLIPRP1 (pancreatic lipase related protein 1)
- PNLIP (pancreatic lipase)
- CPT2 (carnitine palmitoyltransferase 2)
- CD36 (CD36 molecule (CD36 blood group))
- APOB (apolipoprotein B)
- MGLL (monoglyceride lipase)
- CPT1A (carnitine palmitoyltransferase 1A)

Gene list: TG(14:1(9Z)/22:4(7Z,10Z,13Z,16Z)/20:4(8Z,11Z,14Z,17Z))
Link: http://www.hmdb.ca/metabolites/HMDB48225
